# HAT2 binding targets (part 1 of 2)

Organism: Arabidopsis thaliana
Source: Plant Cistrome DAP-seq (O'Malley et al. 2016)
Assay: DAP-seq on native, methylated leaf genomic DNA
Peaks: 10750
Target rule: peak summit from 1,000 bp upstream to 200 bp downstream of the gene start

Genes with a peak near their start (3902):
CRK, AT1G53930, AT3G49830, AT5G27967, AT5G60553, AT1G57790, PIRL3, AT5G08440, AT1G04660, JAL22, AT5G58900, AT3G24513, AT1G67640, PBP1, AT4G19670, AT4G08485, AT2G01023, RUL1, SRP2, GAS41, AT1G58265, AT4G22470, SK11, AT3G55590, AAP5,
CcdA, TT12, AGL95, OPS, AT5G53750, AT1G23037, EXO70C1, AT5G47060, CHIA, AT4G10150, AT5G44540, AT5G19170, AGP18, AT2G23780, GSTU11, RWP1, MAPKKK6, HYD1, AT1G55615, AT5G12323, AT2G04060, ARI14, AT3G27884, AT5G64816, AT5G46900,
ANAC026, AT1G47765, AT1G22190, RER1B, AT5G51105, AT1G17660, AT3G49710, MAKR4, AT5G26290, AT4G16930, AT4G15040, AT2G25690, CYP706A5, AT2G40600, MYB37, AT1G66250, AT3G48380, AT1G52320, ZFP10, AT3G19070, AT1G30845, AT4G02310, GAE5, AT3G01230, AT1G65000,
ETT, ALDH2B4, AT4G09060, AT3G61500, FMA, AT1G55430, PDIL1-3, NSH3, AT5G44010, AGP4, AT2G40310, AT4G14290, AT5G42223, SCAMP5, AT1G45403, AT1G52460, LCR51, AT1G35630, AT3G22810, AT2G30700, MEF19, AGP7, AT1G50650, ULT2, AT3G05610,
CYP71A19, MYB122, LCR38, SOS4, CM1, SPH1, APE2, bZIP7, AT1G03210, ARG1, AT5G42910, AT3G45555, AT2G20080, PUM15, AT1G33950, AT4G22730, AT3G10185, AT5G22970, CYCA2;3, AT5G35995, PUM4, AT2G15318, NHD1, FZR2, AT1G06050,
AT2G36090, ABCA2, APL2, AT1G63430, AT5G44820, AT5G42640, ORP1C, PDLP6, AT4G08630, AT4G11810, AT3G42860, AT1G22767, AT2G21850, ERD2, AT4G14104, AT2G10260, AT5G54585, AT3G04390, GID1C, WDL1, AT5G23110, WRKY2, AT5G02860, AT3G26511, GAD5,
AT4G04880, AT5G27140, AT2G19010, EMB140, AT1G60525, AT1G21940, AT5G61970, ELF9, AT3G19030, AT5G40348, AT2G28990, AT1G14460, AT2G22155, MEE65, PIP2A, AT3G01705, AT4G09150, ARSK1, AT3G29180, ET2, AT3G07510, AT1G78230, LPP2, AT3G07870, ZIP5,
SEH, AT5G46270, AT1G55240, GATL10, AT3G22520, AT5G59770, EMB3111, AT1G32760, GSTU27, CIA2, RUP2, AT5G04440, SUC5, AT4G30460, AT1G53950, AT2G40760, LCR8, AT3G24612, BST1, GLUR2, SGT1B, AT3G25940, RAP2.2, TTA1, AT4G15770,
AT4G33740, AT4G31330, AT4G00420, SERAT2;1, AT1G11925, AT1G03890, AT4G15070, AGL72, MIR397b, AT2G43670, AT3G43980, NLP7, ANNAT7, AT1G08592, AIRP1, NUDT21, AT1G28580, AT1G29600, AT1G58280, PEN1, AT4G01170, mtLPD1, AT1G33470, NG1, MYB83,
AT3G10820, VAB3, CLE8, AT1G06148, AT5G15270, AT1G45150, XLG3, AT1G31990, QWRF2, MAN1, AT5G62370, LSH7, CPC, PUM20, AT3G43402, MYB108, PAP19, AT3G08762, AT1G67780, AT5G40900, AT5G55880, AT1G16800, UMAMIT38, XTH2, AT4G36550,
BLH4, AT1G62981, AT2G26120, PRA1.B2, AT2G04370, AT3G58570, AT2G44210, SDE3, PIP1;5, AT2G24990, AT5G26770, XTH8, FUS12, AT1G29550, AT3G25260, TOM20-2, AIRP2, AT4G33905, TUBG1, AT4G15165, AT5G42235, VDAC5, WRKY65, AT4G32800, AT1G61095,
AT4G12540, ATATH8, YUC7, LOG2, AT3G27610, ICK6, TCP16, AT4G00467, MYB40, AT1G35610, AT3G60961, AT1G68410, LBD9, AT2G25560, AT3G17800, AT4G16070, AT5G26300, ABCI15, AT5G18600, BGLU24, AFB3, TRM26, OPT2, AT5G39090, AT5G55135,
SBH2, ATRX, AT1G12540, AT2G15260, AT2G04495, AT2G22802, AT1G20690, AT5G35460, AT5G42140, AT2G45340, CYP82C4, AT4G37225, EMB2745, 4CL8, AR401, AT4G32924, YY1, XGD1, AT5G48175, PAP18, CPK9, AT4G10080, NST1, EXPA11, PABN1,
AT1G48490, AT5G41110, AT1G06060, AT1G44820, AT5G17740, AT5G51340, CIPK12, AT5G03990, AT1G56700, AT1G56418, SULTR2;1, AT1G05370, AT5G65040, AT1G66540, AT5G65340, PFK1, AT5G20858, NIK2, AT1G48060, UGT74F2, AT4G31265, AT1G10490, AT5G24650, WLIM2a, AT5G48310,
AT5G55856, AT5G07675, AT2G39640, AT4G07380, AT1G29020, AT1G11550, AT5G05450, TBL3, AT5G44710, AT3G61170, AT1G44010, AT4G04957, AT4G22110, ckl5, CKX3, AT3G45630, AT1G71320, OCT4, AT1G44835, AT4G14368, AT5G48290, AT3G04990, OTP81, AT1G55230, RPA,
AT1G15015, AT1G19230, CID8, SGP1, AT1G19086, AT3G22710, AT1G31660, AT1G31050, AT5G55140, MSRB1, AT3G14320, AT5G48110, ANN6, AT5G63680, AT4G37700, AT4G17975, AT2G30090, IQD1, AT5G37560, AT2G24205, AT1G63010, UBP9, AT2G32240, AT2G28330, SQD2,
AT4G02715, MOR1, GH9C2, AT1G12850, AT3G43850, AT1G54930, AT3G12830, AT4G05620, AT4G39955, AT4G11190, CYP71B16, KMS1, TK1b, AT1G14960, AT1G08900, AGL53, AT4G16030, AT2G26810, RR13, AT2G21570, VPS60.2, GA20OX5, AT3G24460, AT4G10490, AT3G48950,
AT3G51220, AT1G22230, CPK27, AT1G32260, AT5G57790, AT5G42940, AT5G58790, TPS21, AT5G09490, LBD28, AT1G02305, AT5G55530, AT2G28060, AT3G07400, AT2G05260, AT1G69080, AT1G34570, AT4G08395, AT3G22104, CRR28, ECT10, AT4G27657, AT2G16460, AT2G05632, WRKY59,
ABCB29, ATH9, SDH2-2, AT2G25210, BGLU43, ARI5, AT1G15400, AT1G27710, ATERDJ3B, AT5G46873, ALF5, AT4G02005, PAF1, ENA, HDT4, AT3G29410, FHA2, AT4G20820, AT1G31920, MUB6, BLH8, AT5G48790, HB17, AT5G38210, ROD1,
OPT8, LHCB3, AT5G24500, AT4G01245, AT1G66900, AT3G17950, AT4G26650, AT3G23255, AT5G65274, RBL7, AT5G10160, AT2G43340, PUX4, AT2G30230, AT1G77830, HA3, STI, UXS1, AT5G42232, AT1G11660, AT4G21700, EXPA9, AT2G04190, FAB1, NAP1;1,
AT5G35525, AT2G04041, AT2G18140, CID12, BSL1, AGP16, AT4G39795, bZIP58, AT5G66180, AT1G70020, cPT9, LRL3, NHX5, AT4G25386, AT5G42146, VSR6, AT1G71850, AT2G40530, AT3G61480, ATGA2OX3, AT4G24480, AT1G26796, AT3G22010, PDE331, AT3G59640,
AT4G11270, AT1G54575, SOUL-1, AT3G28790, SYP21, ATH1, AT5G46100, AT5G51010, HVA22E, AT5G15120, SCRL14, BEH2, GALS3, PAB5, AT1G17744, AT3G44160, AT5G47160, AT3G13277, PARP1, RCY1, AT1G11440, AT3G24216, GONST3, SPT16, ELP,
MYB101, AT4G08555, LCR29, AT1G64760, AT1G52190, AT3G30320, AT1G75600, AT1G74088, AT2G19400, AT3G19184, AT3G26590, HSP93-III, AT4G39420, AT1G44960, AT2G05830, SPT42, HEMD, AGK2, ENH1, AT4G22060, AT3G58880, AT5G25410, PGA4, AT1G09010, GGPS3,
AT2G42340, AT-HSFA5, AT3G11320, AT1G42430, AT3G14840, POR C, AT5G25030, CYP81F2, CSN6B, MRU1, AT5G50115, AT1G53345, XTH21, AT1G57780, AT2G23680, UBC31, AT4G05018, AT5G35605, WSD1, AT5G63080, AT4G36370, AT2G39975, AT4G26485, AT3G57160, PUB15,
MIR416, AT4G35870, AT1G36280, AT1G71710, AT3G26950, AT5G28288, AT2G25310, AT3G47980, HAT1, AT1G67060, NUDT20, AT4G18670, PGRL1B, AT3G28690, CLE6, GDU2, AT3G58030, JAL33, AT3G47400, AT5G52160, FRO1, AT5G46150, AT4G36268, AT3G30160, AT5G38270,
AT1G61180, PIP2;4, AT4G14300, PK1B, AT3G53402, AT3G47920, BGLU22, MIR866, AT5G39850, AT2G03667, AT4G33150, TRM11, AT4G31250, AT3G62570, PCR1, AT2G39518, QWRF4, sks5, AT5G01290, AT3G27360, AT3G01880, AT5G64120, NDL3, AT2G31540, AT3G03100,
AT1G05970, AT5G05110, AT3G28440, AT1G28375, PNC2, AT1G13607, MEB2, AT2G46040, AT2G14710, AT3G59870, SCPL11, AT1G14930, AT1G70470, cICDH, AIG1, AT5G25240, AT3G28321, AT1G49310, PP2-A11, RAD51D, CYP71B19, AT3G01660, AT1G64840, AT1G56230, AT1G43665,
ABCF1, AT5G19175, AT2G07290, AT4G26210, AT4G32370, AT5G67130, AT1G70030, SK 11, AAP7, XTH33, AT3G17940, TRM21, AT4G02120, AT4G39040, AT2G39210, AT5G12940, TPR12, AT4G39150, AT1G17200, AT3G09140, AT1G67820, GEX3, HST, NRPE3B, AT1G03620,
AGL92, AT2G46050, AT5G06800, AT5G65480, AT1G04810, AT5G08315, AT4G19160, AT5G27810, AT5G61720, AT3G53100, AT5G52650, BETA-VPE, AT2G05812, AT2G30220, AT3G27090, TET9, AT5G09876, TGA1, GRP20, AT1G65510, AT3G05220, GTC2, AT5G24890, AT1G44608, CNGC8,
AT2G21235, AT1G51830, AT5G27330, AT2G36860, XRI1, AT2G18810, AT5G46980, NRPB8B, AT3G28770, CYCB1;5, AT1G77650, AT1G19110, AT4G19750, AT4G32375, AT4G01140, ML2, AT3G56408, ABCG24, AT1G26290, AT5G42420, AT5G62620, AT3G15490, AT1G05575, AGL19, TPS8,
AT2G24800, AT2G41475, TET12, CYP712A2, AT5G18770, AT4G15970, AT5G53490, AT3G01890, J2, AT5G59080, AT4G36750, SCRL27, AT1G59835, AT1G55550, TIR1, CRL, RTFL7, NHO1, GLP4, AT1G48730, CNBT1, RABG3d, AT2G36540, AT2G36550, AT3G07025,
NAC6, ICK5, CYP71B25, AT1G21770, MPK16, AT2G46140, AT3G25270, AT1G11340, RABG3E, AT3G29152, NDA2, GH3.4, AT3G01202, RD2, PUB45, AT1G63850, AT3G20370, AT5G34780, ERF11, AT3G44370, AT1G67300, AT5G38940, PROPEP2, AT2G16505, AT5G05070,
SLOMO, AT1G75760, AT4G04925, ATERDJ2A, AT3G50150, IPT8, AT2G03380, AT5G04960, AT2G24240, OMT1, AXS1, AT5G51910, AT1G79480, AT5G22530, AT5G11310, AT5G48280, ENODL1, AT1G02210, AT2G11778, XTH1, AT2G35580, AT1G57600, AT3G01310, TT1, AT5G43920,
AtS40-3, RIN4, AT5G47330, AT1G49740, emb1441, MYB89, nPAP, AT1G63960, GCP4, XRCC4, AT2G37435, AT1G22550, AT4G35240, AT5G39030, MSBP1, AT4G23840, SAP130b, AT5G35100, AT1G47830, CYCD3;2, ABIL4, TCX2, AT5G03330, RPT2, AT3G20390,
AT3G56050, AT2G25420, DEAR3, AT3G29270, AT2G12475, AT5G36000, P5CS1, ROT4, AT4G02480, MIR857, ATG8D, AT1G16360, LAC3, ATK4, MKP1, AT5G26740, AT1G14470, VLN3, AT5G65590, CYP84A4, LBD39, AT3G51150, AT1G34380, STIPL1, AT5G47510,
AT1G60010, AT5G21130, HSL1, ABCC10, AT1G02960, SAC3A, AT1G80470, CYP79C1, PEN3, AT5G03500, TBL33, DND1, AT3G04732, CDT1A, AT1G26680, AT5G07870, AT4G25250, MIR159b, AT2G35585, AT2G05220, AT3G62350, DHNAT2, DFC, AT2G31050, HAP13,
CYP71A25, CIP7, AT3G20610, COL2, SLP2, LBD15, EXPA17, AT5G16700, AT2G28360, ABCI18, AT2G05970, AT1G53050, GASA5, AT3G48180, AT2G14285, AT4G16765, ALPHA DOX2, AT1G44094, AST91, AT4G30990, AT3G20920, AT1G24270, CYP71B11, GID1B, TPPH,
AT1G23720, Cand3, ABCC1, AT5G14790, AT4G14000, G6PD3, AT4G36590, AT4G13530, AT5G35300, AT5G27238, AT4G23110, AUF2, GDU3, AT4G14280, AT4G33985, AT5G65650, GME, FUT9, AT5G34869, RBL4, PUM10, AT1G30760, AT5G61340, DD46, AT2G43590,
AT2G23142, AT1G50970, AT2G13665, AT3G46270, PROPEP6, CYP706A7, LCR46, OCT6, AT3G06090, MLO1, AT5G41350, AT3G46960, AT4G10210, AT5G23212, AT5G04860, PDH-E1 BETA, AT3G12915, CDPK19, AT4G03635, AT4G04077, AT5G64030, AT5G11460, PPC1, AT1G01990, AT4G13450,
AT3G54570, AT4G20830, VIP5, GLDP1, AT1G31040, AT1G72420, AT3G44718, AT4G24026, HA1, NHX3, AT1G20940, AT1G47470, AT5G23870, AT3G46470, MEE66, AT4G39364, AT3G54780, AT5G27280, AT4G17765, AT5G60370, CCS52A2, PLDBETA2, FER4, AT5G06730, AT3G15470,
WNK5, AT3G59710, AT5G37650, AT2G16890, AT5G25990, AT2G25482, SCRL8, AT5G06280, MHK, AT5G38760, AT4G30170, AT1G23170, AUG4, AT4G09649, AT1G10385, AT3G32980, ELO1, AT3G07600, AT4G36195, SYP32, GA20OX1, AT5G10210, 2-Cys Prx B, AT1G19380, AT1G61920,
PAA2, TLP1, ACD11, AT4G17440, AT4G10470, AT5G16520, CYC3B, AT5G26970, AT5G61445, UGT84B1, AT3G29230, ARAD1, AT5G11910, AT4G10110, AT4G11393, AT5G46810, AT1G41920, AtHB23, AT1G61480, AT2G32600, HCAR, AT2G01010, AT4G37080, AT1G52200, AT4G04745,
AGL49, AT5G25550, ENT6, GLYR1, AT1G24620, PGSIP4, GI, ATMDAR2, AT1G48330, AT1G75160, AT1G33770, PIRL9, RK1, AT2G31271, AT4G22800, PUP11, TIFY7, AT5G23280, AT5G20856, NRT1.8, AT1G17780, AT2G42480, AT2G36885, AT1G58055, AT1G34640,
AT5G38380, PGL2, AT3G07670, AT4G10603, AT3G19035, AT2G15760, AT4G37100, AT3G21940, AT3G11690, AT5G23430, AT5G18260, RABA5d, UMAMIT33, AT2G25185, AT5G22608, IAA16, COPT3, ABCB22, AT3G03930, FT, ARFB1A, U12, AT1G55380, AT3G03550, AT3G17430,
AT3G45700, AT1G49750, AT1G61230, AT2G44198, TPS10, AT2G15610, AT4G11930, AT3G58890, AT5G02890, AT5G32440, AT5G53110, AT1G43900, RPS18C, AT4G25845, AT2G16245, NAPRT2, AT1G30020, CINV1, RPH1, AT2G27240, AT2G15320, AT5G60380, WRKY36, AT2G20170, AT2G25305,
SBP3, AT5G54520, LLG3, AT2G02148, AT1G49730, AT4G22720, GLX2-4, LAG1, EDD1, AT4G16230, UGT71C1, AT1G34020, WRKY61, AT2G03640, TRM18, AT5G67610, AT2G14045, AT4G11230, BAG2, AT5G24010, AT4G28840, AT2G13363, AT4G09170, AT5G62627, IAA2,
MES9, FD3, AT1G23030, AT5G03850, LCR50, AT1G56660, AT4G29440, AT5G46080, IPP1, emb1138, AT1G65352, MPK20, AT1G61160, NGA4, AT3G29075, AT2G28780, AT5G27930, AT2G04520, AT4G17453, AT3G10900, AT1G04720, BEL1, AT1G65900, AT3G25150, LCR,
AT1G13670, AT1G07650, AT3G55720, AT5G11660, AT4G15061, AT4G34780, RRTF1, BSL3, AT4G22214, BUB3.2, AT2G35260, MBD5, AT3G18900, AT4G38060, AT3G48400, AT1G66852, AT4G27654, ST4A, CYP86A7, emb1273, AGL23, AT3G44590, FRD3, AT3G43910, AT1G62760,
LCR73, AL5, APR1, AT1G71450, AT4G11000, AT3G20590, AT2G16220, LUP5, AT1G10747, AT2G30690, AT1G53035, AGL78, PPD1, RR2, AT2G06040, AT1G65907, AT3G21338, COBL10, FMO GS-OX1, AT2G05590, ARABIDILLO-1, AT1G18760, AT3G15810, HMA3, AT4G00610,
GS2, LBD14, AT1G48195, BLH5, AT1G67210, AT1G30710, AT5G04120, TCP4, AT4G21640, AT1G15850, SCRL12, AT3G17480, TPD1, RAP2.10, GLU1, AGP1, AT4G23040, POR, ANAC087, AT3G29010, AT5G03220, AT5G24880, AT4G15242, AT5G12930, HSFB3,
AT4G32290, ASG3, AT3G09060, GLR2.6, PDIL1-6, ST2A, AT2G25510, AT1G07128, YLS7, STY8, AT5G53440, AT2G10440, HXK2, AT2G04230, PFK2, AT3G27835, GATL7, AT2G35208, AT1G57830, PSAE-1, KAPP, GSL03, WHY3, APRR8, CYP707A2,
HMGB2, SMT3, AT4G09775, AT1G58150, AT3G54830, NRPB4, AT4G31480, AT3G10815, AT2G01900, NAC070, AT5G54410, AT1G02700, AT1G59833, AT1G66880, AT3G43930, ERF4, SKdZeta, PPR40, TCH2, AT3G57890, CYP71B2, GPAT1, AT2G31810, AT2G14520, AT4G19420,
AT5G01710, AT4G09070, AT3G08960, AT1G03960, AT4G08345, AT1G52750, AT4G10700, AT3G12710, AT3G16080, AT3G21460, CCB4, AT1G33680, AT5G57770, AT5G38310, c-NAD-MDH2, MEE13, AT1G62970, AIG2L, B73, PTI1-4, AT1G59690, AT1G19376, AT2G44020, AT5G03980, AT2G26620,
AT5G33370, AT2G35480, Phox1, AT5G48140, CYP716A2, HB-3, AT5G57730, AT1G70250, MAPKKK20, ABCC4, ABCI12, AT1G59550, AT3G51110, AT3G15630, AT3G13432, HSBP, AT3G43610, 5PTase12, AT1G43765, AT2G45290, AT4G08263, MES10, AT3G50040, AT1G49960, LpxD1,
EC1.4, AT4G00300, AT2G07215, AT1G44674, AT2G33710, AT4G05310, AT1G34300, AT5G06060, MTN1, PAP2, AT1G54440, AT2G22890, TDT, EMB2217, AT2G32905, AT2G25790, ACHT5, AT2G35820, AT1G77940, AT3G60850, DCP5-L, LBA1, GSO1, SCRL17, AT1G76050,
AT4G01730, NCRK, AT4G08691, AT5G02580, AT3G49490, PHT4;3, APG12B, AT3G24490, AT5G18065, AT2G23300, AT4G36850, AT5G49152, AT2G16860, XPB2, AT3G51632, CCP2, AT2G17300, GSTF12, TRO, AT5G65166, AT2G02960, FAB1A, AT5G01881, AT2G12400, AT3G13225,
AT1G19710, AT3G21960, NAI2, BAP1, SCN1, AT3G50337, AT5G41100, AT4G22290, PSKR1, AT5G43403, AT3G14490, PSK3, GA20OX4, UGT78D2, SUMM2, TBL14, AT4G11940, BIO1, ARI15, AT2G05635, AT3G03828, ELF4-L4, AT1G30755, AT1G09794, AT4G03945,
AT2G28625, SDP6, HB34, AT4G21895, GH9B17, ECT8, AT5G24830, VPS2.3, PSY1R, CRCK2, AT3G19895, AT1G57777, AT5G48385, AT1G28390, ABCG25, AT1G54920, AT4G00755, PWD, AT3G24780, DiT2.2, MLP34, PRE1, AT5G23840, AT2G39960, SRP3,
AT1G17665, AT1G29760, PROT2, MEE11, AT5G53940, AT1G18340, AT2G19050, GLYI4, AT5G60520, CYP94B2, AT5G37030, AT1G43980, AT5G22920, PUB4, AT3G24465, AT4G30910, AT4G22440, GLL22, AT5G42504, AT2G28680, AT4G21580, AT5G11600, AT1G14780, AT2G44240, AT3G46500,
AT4G29100, OFP5, AT1G07210, AT5G32470, AT1G30470, GRH1, AT5G17130, GA20OX3, AT5G44578, AT1G77960, RKD3, NAC050, AT2G42150, YUC5, AT5G19590, TAAC, AT2G19410, AT3G45243, AT1G62510, AT3G25610, AT5G15740, AT3G22150, MUB1, AT1G50660, AT4G14780,
AT3G24120, AT1G20240, AT4G26820, AT1G36970, AT3G61410, LAS1, AT5G52480, UGT84B2, AT4G02370, AT2G23520, PMEI1, SUV2, AT1G67580, AT1G23205, REME1, AT1G02810, AT1G67450, AT5G08650, AT1G75150, AT2G15770, AT1G04040, SCL14, ABCB19, AT5G64100, WRKY69,
TFIIIA, AT4G23432, AT2G44578, AT1G51210, AT3G26050, AT5G08520, AT1G12870, RBX1, AT5G51310, CYP705A33, LQY1, EPC1, AT1G08910, AT1G09510, AT2G37960, CYN, AT3G54000, AT1G69190, SKB1, PLA2-DELTA, AT3G28600, AT3G01326, BRL1, AT5G22310, AT5G29624,
HEMA2, AT1G30130, AT2G37020, MIR157b, AT4G31140, AT1G16858, AT1G52330, FUM2, AT1G62050, RHB1A, AT3G25930, AT3G07270, AT1G68862, TRM82, AT3G24790, AT5G48420, CRF5, AT5G56420, UMAMIT13, AT5G38500, PLDGAMMA1, AT5G50130, AT2G42100, ANNAT2, AT2G04235,
RIK, AT3G18600, CNGC17, ELF4, AT3G18773, PEX10, AT3G21690, AT3G11530, AT4G03811, AT1G31730, AT5G51845, SIGF, AT3G50835, AT2G18590, AT4G13050, AT4G15460, AT2G25409, AT4G04730, AT4G38860, RTV1, SNL4, AT1G61900, LCR45, PME44, AT1G11670,
AT3G23530, ABCA4, AT2G04690, GPDHp, AT5G27430, CID10, AT2G15000, AT1G62370, VDAC3, AT3G30460, PYL2, SCRL19, ALDH10A9, RLP55, SCPL9, AT2G33960, AT4G39363, AT5G43420, AT3G26920, AT2G08986, BPC3, AT1G29200, AT4G31510, EOL1, MT3,
SYP71, ABCC14, AT1G08315, DIR6, AGP24, CESA6, SUS4, OHP, AT3G22260, AT3G44150, PSI-P, AT5G48050, AT1G19190, MPK9, AT3G08490, AT1G65870, HMGB3, AT3G46570, AT2G22750, AT4G12990, AT5G35570, AT1G32570, TRM10, AT3G09975, AT3G26460,
AT1G65560, AGO9, IQD27, WNK9, AT3G23160, AT3G04560, PFK6, DEL2, AT5G36200, AT5G42405, AT4G26030, AT5G16730, PSK4, SK1, CSLC6, ACD5, AT5G62780, WIP3, SAY1, AT5G57400, FRA1, LAF1, VIIIA, AT2G15740, AT1G51035,
AT1G25480, AT3G46990, LOG9, AT5G12890, AT5G19900, AT3G23171, SCRL16, APS4, OPT4, AT5G53960, AT3G47680, PRA1.B3, AT4G35710, AT1G50450, ty2, AT1G76480, QRT1, AT4G10910, ACBP5, AT5G48730, HB-2, TRN1, SCRL5, AT5G25950, AT1G64830,
AT3G63233, AT2G16405, AT5G43870, GAUT14, AT4G02860, LHCA2, AT5G06050, AT1G08580, AT3G25280, AT2G26355, AT3G53670, AT2G30985, XTH15, ABCE1, AT5G59990, AT5G27340, AT1G58460, LSH5, AT2G45750, AT4G04790, AT3G60490, MOM, AXR3, CEST, AT3G28780,
AT4G13070, D-CDES, AT1G15860, AT2G34655, AT4G37235, AT4G13690, AT5G37473, AT1G78410, AT1G28030, AT1G55045, AT1G08220, BSU1, AT5G38750, AT1G50750, AT1G51910, AT5G50230, AT2G26882, AGL48, TAA1, AT3G57630, ABCF5, AT4G18340, AT2G31040, ASD2, NRP2,
AT1G65830, SWEET7, AT4G14490, AT2G04090, AT1G77992, AT1G66300, SHA1, AT5G50900, AT5G17700, FUT4, RLP42, AT1G21395, AT1G51320, SK14, AT5G54420, OTP51, ARFC1, AT1G33420, AT5G05230, GRXS17, AT2G43660, SMT1, CKX2, AT3G55566, AT5G66840,
AT2G11910, DREB1A, AT3G49307, AT1G19000, AT2G34110, AT2G39300, LOS1, AT3G27325, RGL1, TOPP1, LBD32, LRL1, AT1G73600, AT4G12890, SDH4, AT4G23090, UCP2, AT5G43670, RR23, AT1G31370, AT4G14900, AT5G15254, AT4G00890, AT4G24805, AT1G69523,
PnsB3, AT4G00070, AT3G14880, AT3G23260, KCS21, SLK2, AT1G23270, AT2G13126, BRK1, AFP1, AT5G03230, AT1G42960, AT5G13720, MIR417, AT1G01260, CSLG3, AT5G49140, AT3G14560, AT2G39040, AT2G30780, HOL1, AT5G58830, ATI2, AT4G29310, RKD2,
STOP1, SS1, AT5G18550, AT2G43490, EMB1025, AT1G77840, EFS, LpxB, AT5G35926, ASG1, AT5G47620, SOT7, AT2G16800, AT1G23130, TUA3, AT3G02750, AT2G04380, MYB24, AT5G17080, AT3G50620, AT3G16117, GRL, AT5G42955, MYB2, AT1G60590,
VLN4, AT4G03728, AT5G15200, RWA3, AT5G52150, AT2G16535, HVA22C, AT1G36730, HB33, AT3G24670, AT5G02230, ATCSLC08, AT1G52325, UMAMIT46, AT1G21670, AT3G01300, AT5G21070, AT5G41290, AT5G54400, LCR26, AT3G60480, AT5G10420, AT3G14595, GGT4, AT1G24610,
AT3G59765, AT2G28770, AT3G26510, AT5G60840, NRPD1B, AT5G01800, AT2G28410, MSL5, GPT2, emb1967, AT4G10870, E1 ALPHA, AT2G01250, AT5G65320, ATMAP4K ALPHA1, AT4G32285, BLH6, AT2G35280, AT3G17160, GYRB2, KCO6, MLP165, AT2G17590, AT2G16230, BGAL12,
AT2G34350, AT5G64600, AT4G16530, TASIR-ARF, AT1G30820, AT3G51100, AHL19, CIP4.1, AT1G35330, PIMT2, AT1G55590, AT1G02770, AT2G20465, AT5G48060, ALMT9, AT5G57670, AT4G16450, AT5G61290, AT2G42485, AT5G45840, AT1G36732, AT1G30920, BRL2, AT4G18850, SAH7,
AT5G43400, AT5G66950, AT5G28620, AT4G10810, AT5G02930, AT1G66460, AT1G29320, AT2G39540, AT1G28680, AT1G20360, AT3G26130, AT2G15020, AGL26, HAF01, AT5G44410, GBF1, RBL2, AT2G28370, AT1G67480, GPAT4, GEX2, UNE12, CYP705A3, AT3G58510, AT5G27495

Family: Homeobox
Product: Homeobox-leucine zipper protein 4 (HB-4) / HD-ZIP protein
GEO sample: GSM1925369
